# Colon_Braconi09_73genes

Organism: Homo sapiens
Source: GeneSigDB
Tissue: Liver
Study organism: Human
Platform: affy_U133A
Source paper: PMID 19514085, Table11

Table 1. Query signature used for the connectivity map analysis

Genes (71):
GINS3, CDK4, SPARCL1, ADAMTS1, FGB, KIF23, NUP37, MCM6, SGCE, SLC38A1, MMP14, NEDD4, RAD51, MCM4, PLOD2, CPS1, EDNRB, CAVIN2, MCM2, CCL14, MCM5, RFC4, C1S, NONO, PCK1,
CYP3A7, CHML, PLA2G2A, CLEC3B, DNASE1L3, CHKA, CHD9, CSNK2B, CLGN, HMGA1, OGDHL, BUB1, APOC4, IFIT1, SLC2A1, ZWINT, ADH1B, FOXM1, CELSR2, TMPO, FN3KRP, BLMH, RPP21, CENPF, CDC20,
ITGA7, CALCRL, ACACA, PLK1, LRRC42, FAS, MYBL2, YARS1, CDCA8, SERPINA6, FTCD, TRIP13, NEU1, SLCO2A1, PTTG1, MYO1B, ARL4A, CYP27A1, NID1, CKLF, ASNS
